Organism: Homo sapiens
Source: DSigDB
Evidence: ChEMBL activity

Targets (4):
- KAT2A (lysine acetyltransferase 2A): Potency 31622.8 nM
- HPGD (15-hydroxyprostaglandin dehydrogenase): Potency 15848.9 nM
- KDM4A (lysine demethylase 4A): Potency 39810.7 nM
- ALDH1A1 (aldehyde dehydrogenase 1 family member A1): Potency 19952.6 nM

Compound: kainic acid
